# Multiple Polyps and Recurrent Inflammatory Fibroid, Gastrointestinal

Organism: Rattus norvegicus
Source: Rat Genome Database disease ontology annotations
Evidence codes: ISO sequence orthology

Genes annotated directly (1):
- Pdgfra (platelet derived growth factor receptor alpha): ISO from OMIM; ISO from ClinVar PMID:14699510

Identifier: DOID:9008257
Synonyms: Gastrointestinal stromal tumor/GIST-plus syndrome, somatic or familial; GIST-plus syndrome; GISTPS
Parent terms: is a fibroma; is a Gastrointestinal Neoplasms
